CLINAFLOXACIN
Homo sapiens, Probes & Drugs

Targets (8):
- CHRM1 (cholinergic receptor muscarinic 1): cellular pActivity 4.4
- CHRM2 (cholinergic receptor muscarinic 2): biochemical pActivity 5.29
- GYRA: modulator
- GYRB: modulator
- OPRD1 (opioid receptor delta 1): biochemical pActivity 4.75
- OPRM1 (opioid receptor mu 1): biochemical pActivity 5.31
- POLB (DNA polymerase beta): biochemical pActivity 4.5
- SKA: biochemical pActivity 7.19
